Organism: Gallus gallus
Source: Gene Ontology annotations
Aspect: molecular function
Evidence codes: IBA biological aspect of ancestor; IEA electronic annotation

Genes annotated directly (2):
- PDHA2: enables, IEA; IBA
- PDHB: contributes to, IEA | enables, IEA; IBA

GO term: pyruvate dehydrogenase (acetyl-transferring) activity
Catalysis of the reaction: N(6)-[(R)-lipoyl]-L-lysyl-[protein] + pyruvate + H+ = N(6)-[(R)-S(8)-acetyldihydrolipoyl]-L-lysyl-[protein] + CO2.
Identifier: GO:0004739
Synonyms: pyruvate dehydrogenase (lipoamide) activity
Parent terms: is a oxidoreductase activity, acting on the aldehyde or oxo group of donors, disulfide as acceptor
